NR1I2 (nuclear receptor subfamily 1 group I member 2)
Homo sapiens, ChEA3 tissue library, circulatory

Content: genes co-expressed with the factor in samples of this tissue

Co-expressed genes (300):
PLEKHB2, RP11-241F15.7, SYT9, RP11-761N21.2, LRRC4B, IL36A, GABRA6, RP11-1281K21.1, ANKRD52, CORO1C, HS6ST3, TPRG1L, GAB4, IL13RA2, SNX18P26, CTD-2313D3.1, ZNF185, ANKRD20A9P, TM7SF3, FOLR3, RP11-241F15.1, MARCHF4, TMEM9B, CERS2, CD276,
CCNA1, FAM81B, MAP7D2, ZDHHC5, SLC38A7, TMEM35A, TSBP1, QDPR, ADIPOR1, OCRL, NSG1, NCSTN, ANO10, GPAT4, HPSE, FIG4, FUCA2, OFD1P2Y, PIGS, SNX18P12, RAB5B, TPP1, FURIN, ELOVL1, RFPL4A,
TMBIM1, BAK1, HEY2, DHDDS, CCIN, ZNF833P, ITGA5, ATOSB, PLBD2, VSTM5, PCDHB8, ESX1, CD59, LAMP2, HEXA, SPRED3, PLCB2, OR6M1, CH17-140K24.5, SLC36A1, CCDC9B, KCTD10, ULBP2, MRGPRX2, CDCP1,
E2F7, PEA15, GBA1, TSLIG3A, RFPL4B, IPO13, VAMP3, NCR3LG1, LAMP1, UBE2Q2P12, PSAP, INSYN2B, VTA1P2, EXTL3, NOMO1, PEX19, XXBAC-BPG248L24.12, AP1S1, GPAT2, ATP6V0A1, AMTN, GDI1, ADAM21P1, M6PR, RASGRF2,
RP11-5P18.10, ATP6V1E1, RAB7A, NOMO2, ZNF883, TSPAN3, SIGMAR1, ATP6V1D, STXBP1, HMOX1, SLC25A51P2, BNC1, BCL2L13, FAM86GP, APMAP, PCDHB5, GPR27, GMNC, C6orf89, WDR1, DCTN5, CEACAM7, TCTN3, USB1, RAB11A,
GNS, BP-2171C21.6, NDUFAF1, NRBP1, PLA2G4A, KIAA0319L, IL9RP4, TTC29, GLB1, KRTAP4-8, SELENOT, RGMB, SRXN1, TAAR2, ATP6V0E1, BRK1, PDCD1LG2, RPS15AP36, WASHC5, RGS4, INA, RP11-73M18.2, DKK3, MLLT11, ATP13A2,
RP11-466G12.2, LMAN2L, AP3M1, SYT3, TMEM171, CTSB, WDR37, FGF5, GNPTAB, MIMS2, RP11-111F5.2, AQP7P2, DEGS1, LRP10, MTF1, UBE2Q2P11, NRCAM, KPLCE, CDC42EP2, KIAA1191, RP13-672B3.2, SLC35C1, ATP6V1B2, PLOD3, SNCB,
MTCO1P52, UBE2A, SLC9B2, MTPN, SLC25A20, RP11-1365D11.1, ADAM19, SMPD1, RBMY1F, EXT2, DAGLB, PERP, AHSA1, SH3BP5L, GRB14, PCYT1A, UXS1, TGIF2-RAB5IF, CDH4, FAM166AP4, RTN4, AP003419.11, PIGUP1, TMEM230, ARHGDIG,
ATP6V1H, RMDN3, KLC2, SLC44A2, PTPRR, GALNT6, THEM7P, CERS5, NUDT10, POMGNT1, RP11-690C23.4, PSME3, DNASE2, ENTPD6, PRELID1P4, RP11-329A14.1, GARIN5A, Z83313.1, POGLUT2, NAT2, SMAGP, IFNL3, KRT79, ITFG1, MRFAP1,
LINC00266-2P, PTPN9, NPC1, GPR37, ARHGAP36, SH3BGRL3, ITGB1, EMC7, MORN4, ESM1, MOAP1, ZDHHC7, XPO7, OR7E125P, LRATD1, IL13RA1, EXD2, CADM3, CALR, SRPRA, SPRYD3, ZNF560, ZDHHC9, CANT1, ERGIC1,
CD99, PCDHA3, ZNF175, COL4A2, RP11-731C17.1, RALA, CCDC63, GSTO1, TMBIM6, SERINC3, TBC1D3K, DCBLD2, RP11-443P15.2, LTBR, WHR1B, SYCE1, RHBDF1, RP11-959F10.6, PDCL2, MAP2K1, GALNT2, RHOA, YIPF7, ITGB5, KLHL1,
ACOT7, GM2A, ULBP3, NT5C1B, EFNB1, SPATS2, PLOD1, PLA2G15, ENTPD4, ATP6V0D1, ATXN10, TIGAR, CTD-2319I12.10, PCTP, FAM222B, TMEM41A, ESPNP, AP2M1, S100A11, SERPINA12, GPR107, RRAS2, NPTN, CD63, SEMA4B
